urinary tract smooth muscle contraction
Homo sapiens, Harmonizome dataset GO Biological Process Annotations 2015

A process in which force is generated within smooth muscle tissue, resulting in a change in muscle geometry. This process occurs in the urinary tract. Force generation involves a chemo-mechanical energy conversion step that is carried out by the actin/myosin complex activity, which generates force through ATP hydrolysis. The urinary tract consists of organs of the body that produce and discharge urine. These include the kidneys, ureters, bladder, and urethra. (Gene Ontology, GO_0014848)

Link: http://amigo.geneontology.org/amigo/term/GO:0014848
Set type: biological process

Genes (8):
CACNA1C, HTR2A, KCNMA1, P2RX2, P2RX3, PLA2G6, TACR1, TSHZ3
